Dinoprostone
Homo sapiens, DSigDB

Evidence: approved drug, ChEMBL activity

Targets (1):
- TSHR (thyroid stimulating hormone receptor): Potency 10.0 nM
